Organism: Mus musculus
Source: Enrichr library TargetScan microRNA 2017
Set type: predicted targets of a microRNA
Resource: http://www.targetscan.org/

Genes (273):
4933427D14Rik, Abhd10, Acacb, Ache, Acox3, Adcy1, Adcy2, Adh4, Aff1, Afg1l, Agap3, Agrn, Als2, Ankrd46, Aox1, Arhgef11, Arhgef25, Arid1b, Arpin, Atp2b2, Atrx, Bcas3, Bccip, Bcr, Bnip1,
Bola1, Bpifc, Bpnt2, Brf1, Btbd7, C14ORF180, C15ORF56, C1ORF115, C1ORF198, C20ORF24, C7ORF71, Cacng6, Calhm1, Carf, Ccdc149, Ccdc40, Ccdc97, Ccnjl, Ccnt2, Cd9, Cdc42ep4, Cdh26, Cdon, Cdv3, Cdx2,
Chrm1, Chst15, Cisd1, Clspn, Clybl, Cnksr3, Col15a1, Crb2, Cux1, CYP4F22, Cyth1, Dag1, Dcaf10, Dcun1d4, Dennd5b, Dlgap2, Efnb2, Efr3b, Egr3, Eif3b, Epb41l5, Ercc3, Ercc6, Exog, Fam161b,
Fam174b, Fat1, Fbxl19, Fbxo2, FCGR1A, FCGR1B, Fjx1, Fndc7, Galnt14, Gan, Gatc, Glrx, Gp1bb, Gpam, Gpr107, Gpr26, Gxylt1, H6pd, Hbegf, Hdac4, Hes7, Hic2, Hipk4, Hnf4a, Hoxc6,
Hoxd10, Hp1bp3, Hs6st3, Il21, Ildr2, Ino80d, Jcad, Kat2a, Kazn, Kcnip1, Kcnk3, Kif3b, Klhl14, Klhl25, Klhl42, KLK2, Klkb1, Kmt5a, Knstrn, Krt86, Lacc1, Lce3c, Lce3e, LCE4A, Lep,
Leprotl1, Lgi2, Lif, Lrrc15, Ltb4r2, Mad2l1, Mafg, Man1c1, Map2, Mapk4, Mapk6, Mcur1, Micos10, Mmgt1, Morn4, Mrpl12, Mrps10, Mtss2, Mxd4, Ncoa1, Nfatc2, Nfkbie, Nipal3, Nkd1, Nkx2-4,
Nxn, Ocrl, Onecut2, Osmr, Pafah1b2, Pagr1a, Pdk3, Phox2b, Pitpna, Pitx2, Pkn2, Pla2g12a, Plbd2, Plcb1, Plcb4, Plekhm3, Polr3g, Pomt2, Ppp2r5c, Prdm16, Pkd1, Prps1, Ptgfr, Pycr2, Rab11fip1,
Rabl2, RABL2B, Rad54b, Ranbp3, Rbm38, Rc3h1, Rcc2, Rerg, Rgs2, Rgs7, Rims4, Rlbp1, Zfp36, Rsbn1, Rtcb, Rubcn, Rwdd3, S1pr3, Sae1, Scn4a, Scn8a, Septin7, Setbp1, Setd1b, Wbp4,
Sfn, Sfrp5, Sgcd, Shisa7, Slamf6, Slc11a1, Slc12a4, Slc16a12, Slc17a5, Slc25a32, Slc30a7, Slc38a12, Slc41a2, Slc7a14, Smad3, Smc6, Smpd4, Smurf1, SNHG28, Sohlh1, Sost, Spock2, Srgap2, Srl, Srp14,
Stac, Stard13, Stxbp5, Suds3, Synpo, Tacc1, Tcaf1, Tent5c, Tfap2b, Thsd4, Tmc5, Tmem132c, Tmem185b, Tmie, Tmx3, Tnrc18, TRABD2A, Trib3, Trrap, Tshz2, Txnl4a, Tyro3, Tyrobp, Ucp3, Ufd1,
Ulk1, Unc119, Unc13a, Usf3, Vamp2, Vgll4, Vstm4, Vwa3a, Rad51, Ypel5, Zbtb44, Zc3h4, Zcchc14, Zdhhc23, Zfand3, Zfhx4, Zfyve1, Zhx1, ZNF384, Zscan18, Zscan29, Zswim4, Zwint

Gene list: mmu-miR-127
